Organism: Homo sapiens
Source: Harmonizome dataset Sanger Dependency Map Cancer Cell Line Proteomics
Set type: cell line
Association: gene-cell line associations by differential expression of genes across cell lines
Measurement: protein expression by mass spectrometry

Higher abundance (99):
AMACR ANKLE1 BRD2 BRD4 C19orf53 CAAP1 CAND1 CDK4 CFL2 CHAF1A CHD1 CHD7 CHEK2 CIRBP CLDN12 CPSF4 CRYBG3 CSPG4 CUL5 CWF19L2 CXADR CYP11A1 DERL1 DERL2 DHX36
DHX57 DPYSL3 EHBP1 EIF2B4 ELAVL2 EPHA4 FTSJ1 FZD7 GAP43 GEMIN2 GET4 GLTP GMPS HK2 HMGN2 HSPG2 ID1 INPP5F IPO9 IQGAP3 ISLR KHDRBS1 KLC1 KNG1 KRT14
LINC00919 LOC105375686 LOC105378759 MAP2K2 MASTL MED25 MOB2 MTA1 MTCL2 MYO7A NFIA NFIB NFXL1 NOSIP NSMCE2 NSUN5 PAK1 PDCD2L PELO POLR2K POLR2L PPP2R1B PPP3CA PQBP1 PRRC2A
RBM15B ROBO1 RPS19P3 RTN4RL2 SAMD4B SLC6A3 SORBS3 SSRP1 SUPT16H SYMPK TNIK TRAPPC3 TRIM24 TRIT1 UCP1 USP21 USP48 UTP6 VRK1 XIAP YEATS2 ZNF346 ZNF768 ZNRF2

Lower abundance (97):
FXN, BCL2L13, PRDX3, PCSK1N, NCOR1, GLB1, OR4A7P, AGTRAP, IDH3A, TIMM21, LAMP1, ISCA2, NFYA, ERCC6L, MIPEP, WAC, HEATR5B, BCKDHA, ARPC3, VTI1B, ZNF644, IDH3B, CADM4, GFAP, MXRA7,
ITSN2, ARL6IP6, ZC3HAV1, SUCLG1, NDUFA8, SAMM50, ASF1B, MRPL2, ERLIN2, COMMD8, PPFIBP1, ARL8B, RBBP6, LAMP2, SMIM20, ZNRF1, IDH3G, TCAF1, MSL1, RSRC2, CA2, FUCA2, POLR2D, RNF220, CPSF1,
EFCAB5, PPIE, CNOT11, IFIT3, WDR26, OBSL1, PARN, RRAS, TTC33, P3H4, COA6, BIRC6, EPM2AIP1, SNTB2, GCC2, ECE1, SPCS2, GGA1, S100A10, RIPK1, LOC105375484, MECR, EHBP1L1, PDHB, ALDH1L2,
CD109, PDHA1, HPSE, STX10, ACSS3, EGLN1, CASP2, PARD3, LDB1, S100A11, APOOL, SAMHD1, RNF167, GLUD1, LOC105375357, COL10A1, PPP2CB, DLD, GLE1, COX19, KDSR, GOT2

Gene list: NCI-H446
Link: https://cellmodelpassports.sanger.ac.uk/passports/SIDM00965
